# ZNF566 (zinc finger protein 566)

Organism: Homo sapiens
Source: ChEA3, GTEx co-expression library
Content: the 300 genes whose expression follows the factor's most closely across GTEx samples

Co-expressed genes (300):
USP45, ZNF461, ZNF568, ZNF510, ZNF286B, ANKRD13C, ZBTB41, ZNF420, ZFP37, RPAP2, TAS2R14, BIVM, SPIN3, VN1R1, POLR3F, GPALPP1, GNPDA2, ZNF112, PGBD1, ZNF527, FAM133B, ZNF30, RFXAP, ZNF283, ZNF549,
ZFP30, PDE6C, ZNF354C, ZNF285, ARMC8, ZNF197, ZNF253, HNRNPA1L2, ZNF181, ZNF25, RNF146, RUFY2, ZFP82, ZNF337, NKAPD1, ZNF302, ARMC1, ZNF484, ICE1, RBFOX2, ZFPM2, RUNX1T1, ZNF790, GTPBP10, MOSMO,
ZNF614, ZNF585A, ZNF721, ZNF286A, ZNF491, ALS2, ZNF175, ZNF583, ZNF235, KLHDC1, TRIM23, RBFADN, ASNSD1, ADAM20P1, UBAP1L, ZNF470, OIP5-AS1, EFR3A, ZNF227, SLC25A46, ZNF542P, ZNF519, ZKSCAN8P1, ZNF260, MICU3,
MBTPS2, C5orf24, ZNF382, GIN1, ZNF547, UPF3B, LRRC40, ZNF37A, ZSCAN30, CHM, ZSCAN26, SP4, SPOCK1, GPATCH8, SMIM8, LRCH3, TIGD7, TUBGCP4, CHN2, ZFP14, LINC01719, TTC33, ZNF17, ZNF615, TTC21B,
ZNF781, ZNF529, NRXN3, GLMN, LINC01772, SNRNP48, PCDHGC4, MAB21L1, ZNF620, LIN52, ATG12, ZBED8, ZNF347, MIGA1, ZNF521, ZFP2, SOCS5, ZNF674, KCTD6, SMG1P7, SNHG21, TRAF3IP2-AS1, KBTBD3, KRABD5, MBLAC2,
OSGEPL1, ZFP1, ADAM22, CHIC1, MINDY2, VSX1, ZNF221, MSANTD4, BICD1, TRMT11, PCBP4, LINC02693, ZNF702P, GDNF-AS1, NREP, STARD4-AS1, GPR180, ORC4, SCAMP2, DNAJC24, LINC00562, KCND2, NPIPA2, CDH15, ZNF225,
GPR137C, ZNF785, TRIM3, TAS2R19, NR2C1, ZIC4, OTUD6B, GRIK2, TRIM32, ZNF605, ABCB10, ATRX, ZBTB18, PPP3CB, CECR2, ZNF146, FSTL5, TAS2R4, OBI1, GABRA6, BRMS1L, H2AZ2, SMIM13, THAP10, LINC00304,
ARL14EP, ZNF532, METTL15, ETV1, RAB9B, ZDHHC17, ANK3, ACVR2B, ZNF501, EN2, LINC00667, PURB, PYGO1, NEUROD1, ZIC3, TOGARAM1, ZIC2, CNPY1, TUBE1, ZIK1, ZNF441, ZNF419, PAX6, TMEM266, CFAP418,
KIAA1614, MIR4458HG, SMPD2, MTCL1, SYT2, TMEM178A, ZSCAN21, DENND5B, PAXIP1-AS2, RELN, PPFIA4, USP22, ZIC1, GNRHR2, ZNF835, CLASP2, GARNL3, MBD5, CCDC175, RBAK, TSLIG3B, GPHN, VAX2, PKD1, TDRKH-AS1,
VAMP8, SLC35B4, ZNF772, MYT1, DNM1L, RSRC1, ALKBH8, BOLA3-DT, DIRAS2, GRM1, RALY, FRS2, ZNF567-DT, ARHGAP21, ZNF879, CLASP1, SLC35F4, CASP8AP2, CROCCP3, SHF, TARS3, FERRY3, TMEM106B, KIDINS220, KCNK9,
ICA1L, HDX, CXCL16, MTCL2, ZNF639, CRTAM, MAPK13, USP24, SCN2A, GACAT2, AKAIN1, CLVS2, RMP64, TNRC6C, TUBA8, SPIN2B, ZDHHC3, SS18L1, ZNF644, UQCC6, POU6F1, NPTX1, MAP1B, BARHL2, WAC,
ENO2, MAP3K7, STXBP5L, SLC26A10P, TRAPPC13, FTO, TSTD2, SRRM4, TTC7B, SLC10A5, ANKRD26, ZNF582, MICAL2, CHMP1A, PWAR6, CAMK2D, NFIX, PCDHGA6, TMEM161B-DT, TRIM67, ZIC5, SYT4, CACNA1A, TERF1, TMEM74
